microRNA set: sialic acid:proton symporter activity (GO:0015538)
Species: Homo sapiens
Database: miEAA, GO Annotations indirect mature

microRNAs (16):
hsa-miR-633, hsa-miR-142-3p, hsa-miR-21-5p, hsa-miR-98-5p, hsa-miR-6893-5p, hsa-miR-1827, hsa-miR-6504-3p, hsa-miR-124-3p, hsa-miR-6808-5p, hsa-miR-6866-5p, hsa-miR-335-5p, hsa-miR-940, hsa-miR-26b-5p, hsa-miR-4255, hsa-miR-323a-3p, hsa-miR-4328
